# GO0016575 histone deacetylation

Organism: Homo sapiens
Source: miEAA, miRWalk GO mature

microRNAs (59):
- hsa-miR-30b-5p
- hsa-miR-328-3p
- hsa-miR-103a-3p
- hsa-miR-320a-3p
- hsa-let-7b-5p
- hsa-let-7e-5p
- hsa-miR-7-5p
- hsa-miR-149-5p
- hsa-miR-877-3p
- hsa-miR-9-5p
- hsa-miR-425-5p
- hsa-miR-433-3p
- hsa-miR-222-3p
- hsa-miR-29b-3p
- hsa-miR-148b-3p
- hsa-miR-29c-3p
- hsa-miR-744-5p
- hsa-miR-132-3p
- hsa-miR-215-5p
- hsa-miR-1180-3p
- hsa-miR-16-5p
- hsa-miR-27a-3p
- hsa-miR-30a-5p
- hsa-miR-335-5p
- hsa-miR-181c-5p
- hsa-miR-93-5p
- hsa-miR-22-3p
- hsa-miR-128-3p
- hsa-miR-615-3p
- hsa-miR-27b-3p
- hsa-let-7c-5p
- hsa-miR-181b-5p
- hsa-miR-124-3p
- hsa-miR-671-5p
- hsa-miR-449b-5p
- hsa-miR-140-5p
- hsa-miR-34a-5p
- hsa-miR-365a-3p
- hsa-miR-138-5p
- hsa-miR-92b-3p
- hsa-miR-1-3p
- hsa-miR-331-3p
- hsa-miR-217-5p
- hsa-miR-142-3p
- hsa-miR-423-5p
- hsa-miR-192-5p
- hsa-miR-23a-3p
- hsa-miR-24-3p
- hsa-miR-449a
- hsa-miR-199a-5p
- hsa-miR-92a-3p
- hsa-miR-30c-5p
- hsa-miR-216a-5p
- hsa-miR-17-5p
- hsa-miR-181a-5p
- hsa-miR-484
- hsa-miR-26b-5p
- hsa-miR-145-5p
- hsa-let-7a-5p
